negative regulation of retrograde protein transport, ER to cytosol
Canis lupus familiaris, Gene Ontology annotations

Any process that stops, prevents or reduces the frequency, rate or extent of retrograde protein transport, ER to cytosol.

Identifier: GO:1904153
Synonyms: down regulation of protein dislocation from ER; down regulation of retrograde protein transport, endoplasmic reticulum to cytosol; down regulation of retrograde protein transport, ER to cytosol; down-regulation of protein dislocation from ER; down-regulation of retrograde protein transport, endoplasmic reticulum to cytosol; down-regulation of retrograde protein transport, ER to cytosol
Parent terms: is a negative regulation of protein transport; is a regulation of retrograde protein transport, ER to cytosol
Regulates: negatively regulates retrograde protein transport, ER to cytosol
Aspect: biological process
Evidence codes: IBA biological aspect of ancestor; IEA electronic annotation

Genes annotated directly (1):
- SVIP (small VCP interacting protein): involved in, IBA; IEA

Genes annotated directly: involved in, IEA (6):
- ERLEC1 (endoplasmic reticulum lectin 1)
- OS9 (OS9 endoplasmic reticulum lectin)
- YOD1 (YOD1 deubiquitinase)
- DERL3 (derlin 3)
- UBAC2 (UBA domain containing 2)
- UBE2J1 (ubiquitin conjugating enzyme E2 J1)
